Organism: Rattus norvegicus
Source: Gene Ontology annotations
Aspect: biological process
Evidence codes: IBA biological aspect of ancestor; IEA electronic annotation; ISO sequence orthology; ISS sequence or structural similarity

Genes annotated directly (5):
- Tdrd7 (tudor domain containing 7): involved in, ISS; IBA; IEA; ISO
- Pitx3 (paired-like homeodomain 3): involved in, ISS; IEA; ISO
- Lctl (lactase-like): involved in, IEA; ISO
- Sox11 (SRY-box transcription factor 11): involved in, ISS; IEA; ISO
- Prox1 (prospero homeobox 1): involved in, IEA; ISO

Genes annotated directly: acts upstream of or within, ISO (11):
Bcar3 Cited2 Cryaa Ctnnb1 Fgfr3 Meis1 Nectin1 Nectin3 Ski Sox1 Tfap2a

Further genes annotated to more specific terms (12):
- Abi2 (abl-interactor 2)
- Six3 (SIX homeobox 3)
- Pou2f1 (POU class 2 homeobox 1)
- Epha2 (Eph receptor A2)
- Hipk1 (homeodomain interacting protein kinase 1)
- Sox2 (SRY-box transcription factor 2)
- Tbc1d20 (TBC1 domain family, member 20)
- Atf4 (activating transcription factor 4)
- Prox2 (prospero homeobox 2)
- Crygb (crystallin, gamma B)
- Hipk2 (homeodomain interacting protein kinase 2)
- Bmp4 (bone morphogenetic protein 4)

GO term: lens morphogenesis in camera-type eye
The process in which the anatomical structures of the lens are generated and organized. The lens is a transparent structure in the eye through which light is focused onto the retina. An example of this process is found in Mus musculus.
Identifier: GO:0002089
Synonyms: lens morphogenesis; lens morphogenesis in camera-style eye
Parent terms: is a anatomical structure morphogenesis; part of lens development in camera-type eye; part of camera-type eye morphogenesis
Child terms with annotated genes: lens induction in camera-type eye (7); lens fiber cell morphogenesis (8)
